Gene list: Cell Cycle and Cell Division WP414
Species: Saccharomyces cerevisiae
Database: YeastEnrichr library WikiPathways 2018
Set type: genes taking part in a curated pathway

Genes (105):
- APC1 (anaphase promoting complex subunit 1)
- PHO5 (acid phosphatase PHO5)
- SMC2 (condensin subunit SMC2)
- CDC26 (anaphase promoting complex subunit CDC26)
- SCO1 (Cu-binding protein SCO1)
- PHO81 (Pho81p)
- SIC1 (cyclin-dependent protein serine/threonine kinase inhibiting protein SIC1)
- CDC28 (cyclin-dependent serine/threonine-protein kinase CDC28)
- CDC6 (AAA family ATPase CDC6)
- CDC15 (serine/threonine protein kinase CDC15)
- BUB1 (protein kinase BUB1)
- RAD26 (DNA-dependent ATPase RAD26)
- MCM6 (MCM DNA helicase complex subunit MCM6)
- DBF20 (serine/threonine-protein kinase DBF20)
- APC11 (anaphase promoting complex subunit 11)
- CDC34 (SCF E2 ubiquitin-protein ligase catalytic subunit CDC34)
- CLB1 (B-type cyclin CLB1)
- PHO2 (Pho2p)
- SSL2 (TFIIH/NER complex ATPase/helicase subunit SSL2)
- CDC53 (cullin CDC53)
- DBF2 (serine/threonine-protein kinase DBF2)
- BUB2 (Bub2p)
- FAR1 (cyclin-dependent protein serine/threonine kinase inhibiting protein FAR1)
- MCM5 (MCM DNA helicase complex subunit MCM5)
- BFA1 (Bfa1p)
- APC5 (anaphase promoting complex subunit 5)
- MOB1 (Mob1p)
- CDC45 (DNA replication initiation factor CDC45)
- GRR1 (SCF ubiquitin ligase complex subunit GRR1)
- ORC6 (origin recognition complex subunit 6)
- ORC2 (origin recognition complex subunit 2)
- MCM2 (MCM DNA helicase complex subunit MCM2)
- CDH1 (Cdh1p)
- MAD1 (coiled-coil domain-containing protein MAD1)
- CDC7 (serine/threonine protein kinase CDC7)
- UBA1 (E1 ubiquitin-activating protein UBA1)
- MAD3 (Mad3p)
- MPS1 (serine/threonine/tyrosine protein kinase MPS1)
- TEM1 (Ras family GTPase TEM1)
- RAD24 (Rad24p)
- BRN1 (condensin subunit BRN1)
- APC9 (anaphase promoting complex subunit 9)
- PHO80 (Pho80p)
- CDC14 (phosphoprotein phosphatase CDC14)
- RAD17 (Rad17p)
- SWI6 (transcriptional regulator SWI6)
- ORC4 (origin recognition complex subunit 4)
- APC2 (anaphase promoting complex subunit 2)
- DOC1 (anaphase promoting complex subunit DOC1)
- SMC4 (condensin subunit SMC4)
- HSL7 (protein arginine N-methyltransferase)
- PEX2 (ubiquitin-protein ligase peroxin 2)
- CLN3 (cyclin CLN3)
- DAM1 (Dam1p)
- MEC3 (Mec3p)
- SCC2 (cohesin-loading factor complex subunit SCC2)
- PHO4 (phosphate-sensing transcription factor PHO4)
- RAD53 (serine/threonine/tyrosine protein kinase RAD53)
- SWI5 (DNA-binding transcription factor SWI5)
- ORC5 (origin recognition complex subunit 5)
- CLB5 (B-type cyclin CLB5)
- CLN1 (cyclin CLN1)
- SWE1 (tyrosine protein kinase SWE1)
- MET30 (ubiquitin-binding SDF ubiquitin ligase complex subunit MET30)
- BUB3 (Bub3p)
- GIN4 (protein kinase GIN4)
- PCL1 (Pcl1p)
- PHO85 (cyclin-dependent serine/threonine-protein kinase PHO85)
- MBP1 (transcription factor MBP1)
- MCM3 (MCM DNA helicase complex subunit MCM3)
- CDC20 (ubiquitin-protein transferase activating protein CDC20)
- YCS4 (condensin subunit YCS4)
- SKP1 (SCF ubiquitin ligase subunit SKP1)
- ESP1 (separase)
- CDC16 (anaphase promoting complex subunit CDC16)
- CDC4 (SCF ubiquitin ligase complex subunit CDC4)
- CHK1 (serine/threonine protein kinase CHK1)
- CLB3 (B-type cyclin CLB3)
- ORC3 (origin recognition complex subunit 3)
- HSL1 (protein kinase HSL1)
- ORC1 (origin recognition complex subunit 1)
- MIH1 (putative tyrosine protein phosphatase MIH1)
- SWI4 (SBF complex DNA-binding subunit SWI4)
- CAK1 (cyclin-dependent protein kinase-activating kinase CAK1)
- MEC1 (protein kinase MEC1)
- NET1 (Net1p)
- CYC8 (transcription regulator CYC8)
- RAD1 (ssDNA endodeoxyribonuclease RAD1)
- TUP1 (chromatin-silencing transcriptional regulator TUP1)
- MCM7 (DNA replication licensing factor MCM7)
- DDC1 (Ddc1p)
- RAD9 (chromatin-binding protein RAD9)
- CKS1 (cyclin-dependent protein kinase regulatory subunit CKS1)
- APC4 (anaphase promoting complex subunit 4)
- FUS3 (mitogen-activated serine/threonine-protein kinase FUS3)
- MCM4 (MCM DNA helicase complex subunit MCM4)
- YCG1 (condensin subunit YCG1)
- DBF4 (protein serine/threonine kinase activating protein DBF4)
- CDC5 (polo kinase CDC5)
- PDS1 (securin)
- MAD2 (spindle checkpoint protein MAD2)
- CDC23 (anaphase promoting complex subunit CDC23)
- CDC27 (anaphase promoting complex subunit CDC27)
- CRT10 (Crt10p)
- LTE1 (mitotic regulator LTE1)
